GO term: volume-sensitive chloride channel activity
Species: Gallus gallus
Database: Gene Ontology annotations
Description: Enables the transmembrane transfer of a chloride ion by a volume-sensitive channel. A volume-sensitive channel is a channel that responds to changes in the volume of a cell.
Identifier: GO:0072320
Parent terms: is a volume-sensitive anion channel activity; is a chloride channel activity
Aspect: molecular function
Evidence codes: IBA biological aspect of ancestor; IEA electronic annotation

Genes annotated directly (1):
- TTYH3 (tweety family member 3): enables, IBA; IEA
